Organism: Escherichia coli K-12
Source: Gene Ontology annotations
Aspect: molecular function
Evidence codes: EXP inferred from experiment; IEA electronic annotation

Genes annotated directly (1):
- rluF: enables, EXP PMID:11720289; EXP PMID:19298824; EXP PMID:27551044; IEA

GO term: 23S rRNA pseudouridine(2604) synthase activity
Catalysis of the reaction: uridine(2604) in 23S rRNA = pseudouridine(2604) in 23S rRNA.
Identifier: GO:0160138
Parent terms: is a rRNA pseudouridine synthase activity
